# chromosome, centromeric core domain

Organism: Macaca mulatta
Source: Gene Ontology annotations
Aspect: cellular component
Evidence codes: IEA electronic annotation

The innermost portion of the centromeric region of a chromosome, encompassing the core region of a chromosome centromere and the proteins that bind to it.

Genes annotated directly (1):
- RCC2 (regulator of chromosome condensation 2): located in, IEA

Further genes annotated to more specific terms (2):
CENPA, H2BC11

Identifier: GO:0034506
Synonyms: chromosome, centromeric core region
Parent terms: is a chromosomal region; part of chromosome, centromeric region
Child terms with annotated genes: CENP-A containing chromatin (2)
